site-specific DNA-methyltransferase (adenine-specific) activity
Pseudomonas aeruginosa PAO1, Gene Ontology annotations

Catalysis of the reaction: S-adenosyl-L-methionine + DNA adenine = S-adenosyl-L-homocysteine + DNA 6-methylaminopurine.

Identifier: GO:0009007
Parent terms: is a S-adenosylmethionine-dependent methyltransferase activity; is a DNA-methyltransferase activity
Aspect: molecular function
Evidence codes: IEA electronic annotation

Genes annotated directly (1):
- PA2735 (restriction-modification system protein): enables, IEA
